# abnormal sensory neuron innervation pattern

Organism: Mus musculus
Source: Mouse Genome Informatics, Mammalian Phenotype annotations of single-gene genotypes

any changes in the placement, morphology or number of sensory nerve fibers to sensory termini or to spinal cord

Genes whose perturbation gives this phenotype (49):
- Bdnf (brain derived neurotrophic factor): Bdnf<tm1Jae>/Bdnf<tm1Jae> PMID:12620975; Bdnf<tm1Par>/Bdnf<tm1Par> PMID:16009525; Bdnf<tm1Jae>/Bdnf<tm1Jae> PMID:15126035
- Bmp4 (bone morphogenetic protein 4): Bmp4<tm1Blh>/Bmp4<+> PMID:17275231
- Cacna1f (calcium channel, voltage-dependent, alpha 1F subunit): Cacna1f<tm1Ntbh>/Y PMID:16155113; Cacna1f<tm1Ntbh>/Cacna1f<tm1Ntbh> PMID:16155113
- Cacnb3 (calcium channel, voltage-dependent, beta 3 subunit): Cacnb3<tm1Hssh>/Cacnb3<tm1Hssh> PMID:11745616
- Chrna9 (cholinergic receptor, nicotinic, alpha polypeptide 9): Chrna9<tm1Bedv>/Chrna9<tm1Bedv> PMID:10402196
- Cntn2 (contactin 2): Cntn2<tm1Furl>/Cntn2<tm1Furl> PMID:18550718
- Drgx (dorsal root ganglia homeobox): Drgx<tm1And>/Drgx<tm1And> PMID:11498051
- Ebf3 (early B cell factor 3): Ebf3<tm1Reed>/Ebf3<tm1Reed> PMID:14993187
- Efna2 (ephrin A2): Efna2<tm1Jgf>/Efna2<tm1Jgf> PMID:10774725
- Efna5 (ephrin A5): Efna5<tm1Ddmo>/Efna5<tm1Ddmo> PMID:10774725
- Egfr (epidermal growth factor receptor): Egfr<tm1.1Dwt>/Egfr<tm1.1Dwt> PMID:18830272
- Epha5 (Eph receptor A5): Epha5<tm1Jgf>/Epha5<tm1Jgf> PMID:15014130
- Ephb2 (Eph receptor B2): Ephb2<tm1Paw>/Ephb2<tm1Paw> PMID:10839360; Ephb2<tm2Paw>/Ephb2<tm2Paw> PMID:10839360
- Erbb2 (erb-b2 receptor tyrosine kinase 2): Erbb2<tm1Haus>/Erbb2<tm1Haus> PMID:7477377
- Erbb4 (erb-b2 receptor tyrosine kinase 4): Erbb4<tm1Grl>/Erbb4<tm1Grl> PMID:7477376
- Etv1 (ets variant 1): Etv1<tm1Tmj>/Etv1<tm1Tmj> PMID:10850491; Etv1<tm1Tmj>/Etv1<tm1Tmj> PMID:11891988; Etv1<tm2Tmj>/Etv1<tm2Tmj> PMID:11891988; 1 more
- Fbxo45 (F-box protein 45): Fbxo45<tm1Kei>/Fbxo45<tm1Kei> PMID:19398581
- Fgf10 (fibroblast growth factor 10): Fgf10<tm1Wss>/Fgf10<tm1Wss> PMID:12761848
- Frzb (frizzled-related protein): Frzb<tm1.1Fplu>/Frzb<tm1.1Fplu> PMID:22491945
- Gata3 (GATA binding protein 3): Gata3<tm1Gsv>/Gata3<+> PMID:11135239; Gata3<tm1Gsv>/Gata3<tm1Gsv> PMID:11135239; Gata3<tm2Gsv>/Gata3<tm2Gsv> PMID:11135239; 1 more
- Hoxd1 (homeobox D1): Hoxd1<tm1Mrc>/Hoxd1<tm1Mrc> PMID:21151121
- Igf1 (insulin-like growth factor 1): Igf1<tm1Arge>/Igf1<tm1Arge> PMID:11567053
- Klf7 (Kruppel-like transcription factor 7 (ubiquitous)): Klf7<tm1Rmz>/Klf7<tm1Rmz> PMID:15964824
- L1cam (L1 cell adhesion molecule): L1cam<tm1Sor>/Y PMID:18550718
- Lmx1b (LIM homeobox transcription factor 1 beta): Lmx1b<tm1Rjo>/Lmx1b<tm1Rjo> PMID:15562281
- Ndn (necdin, MAGE family member): Ndn<tm1.1Mus>/Ndn<+> PMID:17116257
- Ngf (nerve growth factor): Ngf<tm1Gne>/Ngf<tm1Gne> PMID:8137419
- Ngfr (nerve growth factor receptor (TNFR superfamily, member 16)): Ngfr<tm1Jae>/Ngfr<tm1Jae> PMID:15126035; Ngfr<tm1Jae>/Ngfr<tm1Jae> PMID:1317267; Ngfr<tm1Jae>/Ngfr<tm1Jae> PMID:8128229
- Nppc (natriuretic peptide type C): Nppc<tm1.1Fgr>/Nppc<tm1.1Fgr> PMID:19805384; Nppc<lbab>/Nppc<lbab> PMID:19805384
- Npr2 (natriuretic peptide receptor 2): Npr2<cn>/Npr2<cn> PMID:19805384
- Nrg1 (neuregulin 1): Nrg1<tm1Lwr>/Nrg1<tm1Lwr> PMID:10707974
- Nrp2 (neuropilin 2): Nrp2<tm1.2Mom>/Nrp2<tm1.2Mom> PMID:12019322
- Ntf3 (neurotrophin 3): Ntf3<tm1Lfr>/Ntf3<tm1Lfr> PMID:8208292; Ntf3<tm1Jae>/Ntf3<tm1Jae> PMID:15126035; Ntf3<tm1Lfr>/Ntf3<tm1Lfr> PMID:15126035; 3 more
- Ntf5 (neurotrophin 5): Ntf5<tm1Par>/Ntf5<tm1Par> PMID:10681461
- Ntrk2 (neurotrophic tyrosine kinase, receptor, type 2): Ntrk2<tm1Bbd>/Ntrk2<tm1Bbd> PMID:7588071; Ntrk2<tm1Kln>/Ntrk2<tm1Kln> PMID:11877382; Ntrk2<tm1Lfp>/Ntrk2<tm1Lfp> PMID:12654337; 2 more
- Ntrk3 (neurotrophic tyrosine kinase, receptor, type 3): Ntrk3<tm1Bbd>/Ntrk3<tm1Bbd> PMID:8145824
- Olig2 (oligodendrocyte transcription factor 2): Olig2<tm1(cre/Esr1*)Htak>/Olig2<tm1(cre/Esr1*)Htak> PMID:22318233
- Plxna4 (plexin A4): Plxna4<tm1Hfu>/Plxna4<tm1Hfu> PMID:15814794; Plxna4<tm1Matl>/Plxna4<tm1Matl> PMID:15721238
- Pou4f2 (POU domain, class 4, transcription factor 2): Pou4f2<tm3Whk>/Pou4f2<tm3Whk> PMID:11807038
- Pou4f3 (POU domain, class 4, transcription factor 3): Pou4f3<tm1Xia>/Pou4f3<tm1Xia> PMID:12585968
- Rab7 (RAB7, member RAS oncogene family): Rab7<em2Rwb>/Rab7<+> PMID:37878717
- Reln (reelin): Reln<rl>/Reln<rl> PMID:4644329
- Ror1 (receptor tyrosine kinase-like orphan receptor 1): Ror1<tm1Ymi>/Ror1<tm1Ymi> PMID:27162350
- Runx3 (runt related transcription factor 3): Runx3<tm1Yg>/Runx3<tm1Yg> PMID:12093746
- Sema3a (sema domain, immunoglobulin domain (Ig), short basic domain, secreted, (semaphorin) 3A): Sema3a<tm1Mcf>/Sema3a<tm1Mcf> PMID:8849723
- Sh2d3c (SH2 domain containing 3C): Sh2d3c<tm1.1Ebp>/Sh2d3c<tm1.1Ebp> PMID:20881139
- Tenm2 (teneurin transmembrane protein 2): Tenm2<tm1Cal>/Tenm2<tm1Cal> PMID:23884953
- Tenm3 (teneurin transmembrane protein 3): Tenm3<tm1Cal>/Tenm3<tm1Cal> PMID:17803360
- Trpc2 (transient receptor potential cation channel, subfamily C, member 2): Trpc2<tm1Dlc>/Trpc2<tm1Dlc> PMID:11823606

Further genes annotated to more specific terms (41):
Gap43, Dcc, Chrna10, Chl1, Calca, Clrn1, Ntn3, Or10a2, Pax2, Ar, Vax2, Pax8, Vax1, Myo7a, Or10a4, Wbp2, Gpr143, Or10a5, Zeb1, Scrib, Chd7, Esr2, Nmnat2, Slc17a8, Gabra5,
Psap, Adcy3, Vmn1r49, Cacna1d, Kcnma1, Gabrb2, Gabrb3, Ntrk1, Elp1, Slitrk6, Ephb1, Dlx5, Fgfr3, Acan, Ebf2, Gfi1

Identifier: MP:0000968
Synonyms: abnormal sensory neuron projections
Parent terms: is a abnormal sensory neuron morphology; is a abnormal innervation
Child terms with annotated genes: abnormal optic nerve innervation (11); abnormal olfactory neuron innervation pattern (11); abnormal skin sensory neuron innervation pattern (4); abnormal cochlear sensory neuron innervation pattern (22); abnormal inner ear vestibular sensory neuron innervation pattern (3); abnormal mammary gland sensory innervation pattern (3)
